Organism: Mus musculus
Source: Mouse Genome Informatics, Mammalian Phenotype annotations of single-gene genotypes

Genes whose perturbation gives this phenotype (5):
- Agt (angiotensinogen): Agt<tm1Ii>/Agt<tm1Ii> PMID:8675666; Agt<tm1Afu>/Agt<tm1Afu> PMID:9507198
- Clcnkb (chloride channel, voltage-sensitive Kb): Clcnkb<em1Haca>/Clcnkb<em1Haca> PMID:27421685
- Lcat (lecithin cholesterol acyltransferase): Lcat<tm1Nsa>/Lcat<tm1Nsa> PMID:11278414
- Ren1 (renin 1 structural): Ren1<tm1Tkh>/Ren1<tm1Tkh> PMID:15563565
- Vegfa (vascular endothelial growth factor A): Vegfa<tm1Pec>/Vegfa<tm1Pec> PMID:12039984

Phenotype: abnormal kidney afferent arteriole morphology
any structural anomaly of the blood vessels that branch from the kidney interlobular artery, convey blood to the glomerular capillaries, and play an important role in the regulation of blood pressure as a part of the tubuloglomerular feedback mechanism
Identifier: MP:0011312
Synonyms: abnormal renal afferent arteriole morphology
Parent terms: is a abnormal renal corpuscle morphology; is a abnormal kidney arterial blood vessel morphology
